Organism: Homo sapiens
Source: Enrichr library ProteomicsDB 2020
Set type: proteins with high abundance in a cell line or tissue by mass spectrometry
Resource: https://www.proteomicsdb.org/

Genes (161):
ACO1, ACTB, ADAT1, AGTRAP, AHDC1, AKR1C2, ARHGAP39, ATP5MF, B4GALT1, BANF1, BARD1, BASP1, BCOR, BUB3, C15orf40, CAST, CASZ1, CBFA2T2, CCPG1, CD44, CD55, CDA, CHCHD2, CISD1, CLGN,
CLN3, COX6A1, CPS1, CSPP1, CSRP1, CUTA, CYB5R3, DEGS1, DNAJA1, DNAJA3, EBP, EEF1B2, EIF5A, ELOVL1, ENO3, EPC1, ERGIC1, EVI5, FAAP100, FADS1, FBXO11, FCER1G, FDPS, GAPDH, GCHFR,
GDA, GLT8D1, GPRC5A, GTF2IRD1, H3-3B, HADH, HTRA1, IGFBP7, IQGAP1, ITGB8, KCNK1, KDM6A, KYNU, LARP6, LATS1, LIMCH1, LMAN1, LMTK2, LYST, MANSC1, MAPK1IP1L, MGST3, MIF, MTCH2, MTMR2,
MZT1, NACA, NAF1, NDEL1, NFIA, NFIC, PABPC1, PAIP1, PC, PCSK9, PDCD6, PDE3A, PDE4D, PDHB, PGD, PGK1, PHF12, PHF21A, PKM, PLA2G4A, PLP2, PLXNA2, POFUT1, POLI, PON2,
PPIA, PPP1CB, PPT2, PRR14L, PSAP, PSMD14, PTGES, RAB31, RAD1, RANBP6, RBBP4, RBBP7, RBMS1, REST, RGL2, RHOA, RPL10, RPL10A, RPLP1, RPLP2, RPP30, SENP6, SIGMAR1, SIK2, SLC27A2,
SLC30A1, SLC30A5, SLC7A2, SLC7A6, SNX14, SORBS2, SQSTM1, SREBF2, STARD13, SUB1, TAGLN2, TARS1, TBX3, TCEAL1, TFPI, TKT, TM4SF1, TMEM165, TMEM50A, TNFRSF10A, TNPO1, TNRC18, TNRC6C, TOMM6, TPCN1,
TRERF1, TRIP13, TTC21B, UQCRFS1, UQCRH, URM1, USP40, VTN, XRCC5, XRCC6, ZBTB2

Set: Melanoma A-375 BTO:0002806 Urea Rep3
